# translational initiation

Organism: Macaca mulatta
Source: Gene Ontology annotations
Aspect: biological process
Evidence codes: IBA biological aspect of ancestor; IEA electronic annotation

The process preceding formation of the peptide bond between the first two amino acids of a protein. This includes the formation of a complex of the ribosome, mRNA or circRNA, and an initiation complex that contains the first aminoacyl-tRNA.

Genes annotated directly: involved in, IBA; IEA (8):
EIF4G1 EIF3F EIF3D LOC705696 EIF2S1 EIF3G EIF2B2 A0A5F8AC68

Genes annotated directly: involved in, IEA; IBA (10):
- EIF1AX (eukaryotic translation initiation factor 1A X-linked)
- EIF1AY (eukaryotic translation initiation factor 1A, Y-linked)
- EIF2A (eukaryotic translation initiation factor 2A)
- EIF2B1 (eukaryotic translation initiation factor 2B subunit alpha)
- EIF3B (eukaryotic translation initiation factor 3 subunit B)
- EIF3H (eukaryotic translation initiation factor 3 subunit H)
- EIF3K (eukaryotic translation initiation factor 3 subunit K)
- EIF4E (eukaryotic translation initiation factor 4E)
- EIF4E2 (eukaryotic translation initiation factor 4E family member 2)
- EIF4E3 (eukaryotic translation initiation factor 4E family member 3)

Genes annotated directly: involved in, IEA (27):
DDX3X DENR DHX29 DHX33 EIF1 EIF1AD EIF1B EIF2B3 EIF2B4 EIF2B5 EIF2D EIF2S2 EIF3E EIF3I EIF3L EIF4A1 EIF4A2 EIF4H EIF5 EIF6 F7D2W5 LARP1 LTO1 MTFMT MTIF2
MTIF3 TSPAN17

Genes annotated directly: involved in, IBA (4):
ABCE1 EIF4G2 EIF4G3 EIF5B

Further genes annotated to more specific terms (8):
- A0A1D5Q7H3
- EIF3J (eukaryotic translation initiation factor 3 subunit J)
- EIF2S3 (eukaryotic translation initiation factor 2 subunit gamma)
- EIF3A (eukaryotic translation initiation factor 3 subunit A)
- EIF3M (eukaryotic translation initiation factor 3 subunit M)
- SLBP (stem-loop histone mRNA binding protein)
- MCTS1 (MCTS1 re-initiation and release factor)
- LOC695050 (eukaryotic initiation factor 4A-I)

Identifier: GO:0006413
Synonyms: translation initiation
Parent terms: is a metabolic process; part of translation
Child terms with annotated genes: cytoplasmic translational initiation (31); mitochondrial translational initiation (2)
